Lymphocytic Myocarditis
Rattus norvegicus, Rat Genome Database disease ontology annotations

Identifier: DOID:9009185
Parent terms: is a myocarditis
Evidence codes: ISO sequence orthology

Genes annotated directly (2):
- Icam1 (intercellular adhesion molecule 1): ISO PMID:9205546
- Vcam1 (vascular cell adhesion molecule 1): ISO PMID:9205546
